Organism: Candida tropicalis MYA-3404
Source: Gene Ontology annotations
Aspect: biological process
Evidence codes: IEA electronic annotation

Genes annotated directly (2):
- CTRG_00380 (tRNA 1-methyladenosine methyltransferase subunit): acts upstream of or within, IEA
- GCN2 (serine/threonine-protein kinase): acts upstream of or within, IEA

GO term: regulation of translational initiation
Any process that modulates the frequency, rate or extent of translational initiation.
Identifier: GO:0006446
Parent terms: is a regulation of translation
Regulates: regulates translational initiation
